Phenotype: decreased optic chiasm size
Species: Mus musculus
Database: Mouse Genome Informatics, Mammalian Phenotype annotations of single-gene genotypes
Description: decreased size of the optic chiasm
Identifier: MP:0020548
Synonyms: decreased optic chiasma size; decreased optic decussation size; reduced optic chiasm size; reduced optic chiasma size; reduced optic decussation size; small optic chiasm
Parent terms: is a abnormal optic chiasm size

Genes whose perturbation gives this phenotype (1):
- Atoh7 (atonal bHLH transcription factor 7): Atoh7<tm2Gan>/Atoh7<tm2Gan> PMID:11156601
